Abnormality of the knee
Homo sapiens, Human Phenotype Ontology gene annotations

An abnormality of the knee joint or surrounding structures.

Identifier: HP:0002815
Parent terms: is a Abnormality of lower limb joint
Child terms with annotated genes: Abnormal knee morphology (399); Abnormal knee physiology (95)
Further genes annotated only to more specific terms: 442

Genes with this phenotype in their diseases (26):
- ARL6IP1 (ARL6 interacting reticulophagy regulator 1): Autosomal recessive spastic paraplegia type 61 (ORPHA:401780, frequent)
- ASAH1 (N-acylsphingosine amidohydrolase 1): Farber disease (ORPHA:333, occasional)
- CCN6 (cellular communication network factor 6): Progressive pseudorheumatoid dysplasia (ORPHA:1159, frequent)
- COL13A1 (collagen type XIII alpha 1 chain): Synaptic congenital myasthenic syndrome (ORPHA:98915, occasional)
- COL2A1 (collagen type II alpha 1 chain): Spondylometaphyseal dysplasia, Schmidt type (ORPHA:93316, frequent)
- COL7A1 (collagen type VII alpha 1 chain): Localized dystrophic epidermolysis bullosa, acral form (ORPHA:158673, occasional)
- COL9A1 (collagen type IX alpha 1 chain): epiphyseal dysplasia, multiple, 6 (OMIM:614135); Multiple epiphyseal dysplasia due to collagen 9 anomaly (ORPHA:166002, occasional)
- COL9A2 (collagen type IX alpha 2 chain): Multiple epiphyseal dysplasia due to collagen 9 anomaly (ORPHA:166002, occasional)
- COL9A3 (collagen type IX alpha 3 chain): Multiple epiphyseal dysplasia due to collagen 9 anomaly (ORPHA:166002, occasional)
- COLQ (collagen like tail subunit of asymmetric acetylcholinesterase): Synaptic congenital myasthenic syndrome (ORPHA:98915, occasional)
- EXT1 (exostosin glycosyltransferase 1): Multiple osteochondromas (ORPHA:321, frequent)
- EXT2 (exostosin glycosyltransferase 2): Multiple osteochondromas (ORPHA:321, frequent)
- HPGD (15-hydroxyprostaglandin dehydrogenase): Cranio-osteoarthropathy (ORPHA:1525, frequent)
- KIF1A (kinesin family member 1A): Hereditary sensory and autonomic neuropathy type 2 (ORPHA:970, very frequent)
- KRT5 (keratin 5): Epidermolysis bullosa simplex with circinate migratory erythema (ORPHA:158681, occasional)
- LAMB2 (laminin subunit beta 2): Synaptic congenital myasthenic syndrome (ORPHA:98915, occasional)
- LMX1B (LIM homeobox transcription factor 1 beta): Nail-patella syndrome (ORPHA:2614, frequent)
- MEFV (MEFV innate immunity regulator, pyrin): Intermittent hydrarthrosis (ORPHA:329967, frequent)
- RETREG1 (reticulophagy regulator 1): Hereditary sensory and autonomic neuropathy type 2 (ORPHA:970, very frequent)
- RSPRY1 (ring finger and SPRY domain containing 1): Progressive spondyloepimetaphyseal dysplasia-short stature-short fourth metatarsals-intellectual disability syndrome (ORPHA:457395, very frequent)
- SATB2 (SATB homeobox 2): SATB2-associated syndrome due to a chromosomal rearrangement (ORPHA:251028, occasional)
- SCN9A (sodium voltage-gated channel alpha subunit 9): Hereditary sensory and autonomic neuropathy type 2 (ORPHA:970, very frequent)
- TBX4 (T-box transcription factor 4): Coxopodopatellar syndrome (ORPHA:1509, very frequent)
- TNFRSF1A (TNF receptor superfamily member 1A): Intermittent hydrarthrosis (ORPHA:329967, frequent)
- TRIM33 (tripartite motif containing 33): Dislocation of the hip-dysmorphism syndrome (ORPHA:2412, occasional)
- WNK1 (WNK lysine deficient protein kinase 1): Hereditary sensory and autonomic neuropathy type 2 (ORPHA:970, very frequent)
